KLF5 (Homo sapiens): relations recorded in curated interaction databases

KLF5 interacts with ACTA2 (BioGRID) [PMID 29074464]; ACTR5 (IntAct/BioGRID) [PMID 26496610]; AKAP8L (IntAct/BioGRID) [PMID 35140242]; ANP32B (BioGRID) [PMID 18039846]; AR (IntAct/BioGRID) [PMID 33640491]; ARID1A (IntAct/BioGRID) [PMID 35140242]; ARID1B (IntAct/BioGRID) [PMID 35140242]; ARID2 (IntAct/BioGRID) [PMID 35140242]; ARID3A (IntAct/BioGRID) [PMID 35140242]; ARID3B (IntAct/BioGRID) [PMID 35140242]; ARID4B (IntAct/BioGRID) [PMID 35140242]; ATAD3A (IntAct/BioGRID) [PMID 35140242]; ATF2 (BIND) [PMID 15546613]; ATXN1 (IntAct/BioGRID) [PMID 32814053, 35140242]; ATXN1L (IntAct/BioGRID) [PMID 35140242]; ATXN3L (BioGRID) [PMID 26079537]; BAG6 (IntAct) [PMID 32814053]; BAP1 (BioGRID) [PMID 26419610, 35342356]; BCL7A (IntAct/BioGRID) [PMID 35140242]; BCL7B (IntAct/BioGRID) [PMID 35140242]; BCL9 (IntAct/BioGRID) [PMID 35140242]; BCOR (IntAct/BioGRID) [PMID 35140242]; BRD4 (BioGRID) [PMID 32416067]; BRD7 (IntAct/BioGRID) [PMID 35140242]; CCAR2 (IntAct/BioGRID) [PMID 35140242].
KLF5 interacts with CEBPA (BioGRID) [PMID 21821915]; CEBPB (BIND/BioGRID) [PMID 16054042]; CEBPG (BIND/BioGRID) [PMID 16054042]; CIC (IntAct/BioGRID) [PMID 35140242]; CLU (BioGRID) [PMID 33078455]; COL26A1 (IntAct) [PMID 32814053]; CREBBP (IntAct/BioGRID/HPRD) [PMID 12682370, 18500350, 35140242]; CSRP3 (BioGRID) [PMID 22584587]; CTNNAL1 (BioGRID) [PMID 35154481]; CTNNB1 (BioGRID) [PMID 19435907]; DDX18 (IntAct/BioGRID) [PMID 35140242]; DDX24 (IntAct/BioGRID) [PMID 35140242]; DDX27 (IntAct/BioGRID) [PMID 35140242]; DNAJB6 (IntAct) [PMID 32814053]; DNALI1 (IntAct) [PMID 32814053]; DPF1 (IntAct/BioGRID) [PMID 35140242]; DPF2 (IntAct/BioGRID) [PMID 35140242]; E2F1 (BIND) [PMID 11799067]; E2F4 (BIND) [PMID 11799067, 15525513, 15782160]; EGLN3 (BioGRID) [PMID 26972000]; EHMT2 (IntAct/BioGRID) [PMID 35140242]; ELAVL1 (BioGRID) [PMID 19322201]; EP300 (IntAct/BioGRID/HPRD) [PMID 14612398, 15668237, 16102021, 19419955, 35140242]; EP400 (IntAct/BioGRID) [PMID 35140242]; EPC1 (IntAct/BioGRID) [PMID 35140242].
KLF5 interacts with ESR1 (BioGRID) [PMID 19569049]; ESR2 (BioGRID) [PMID 21487105]; FBXW7 (BioGRID) [PMID 20388706, 20484041, 24398687, 29074464, 33078455, 33972717]; FCGRT (BioGRID) [PMID 33961781]; FLG (IntAct/BioGRID) [PMID 35140242]; FLG2 (IntAct/BioGRID) [PMID 35140242]; FOXK1 (IntAct/BioGRID) [PMID 35140242]; FOXP1 (IntAct/BioGRID) [PMID 35140242]; FOXP4 (IntAct/BioGRID) [PMID 35140242]; FUBP3 (IntAct/BioGRID) [PMID 35140242]; G3BP1 (IntAct/BioGRID) [PMID 35140242]; GSE1 (IntAct/BioGRID) [PMID 35140242]; GSK3A (BioGRID) [PMID 33961781]; GSK3B (BioGRID) [PMID 20388706, 20484041]; GTF2B (BioGRID) [PMID 9089417]; GTF2E2 (BioGRID/HPRD) [PMID 9089417]; GTF2F2 (BioGRID/HPRD) [PMID 9089417]; GTF2I (IntAct/BioGRID) [PMID 35140242]; GTPBP4 (IntAct/BioGRID) [PMID 35140242]; H4C1 (BioGRID) [PMID 30804502]; H4C11 (BioGRID) [PMID 30804502]; H4C12 (BioGRID) [PMID 30804502]; H4C13 (BioGRID) [PMID 30804502]; H4C14 (BioGRID) [PMID 30804502]; H4C15 (BioGRID) [PMID 30804502].
KLF5 interacts with H4C16 (BioGRID) [PMID 30804502]; H4C2 (BioGRID) [PMID 30804502]; H4C3 (BioGRID) [PMID 30804502]; H4C4 (BioGRID) [PMID 30804502]; H4C5 (BioGRID) [PMID 30804502]; H4C6 (BioGRID) [PMID 30804502]; H4C8 (BioGRID) [PMID 30804502]; H4C9 (BioGRID) [PMID 30804502]; HCFC1 (BioGRID) [PMID 26419610]; HDAC1 (BioGRID) [PMID 15668237]; HDAC2 (BioGRID) [PMID 21383775]; HIVEP1 (IntAct/BioGRID) [PMID 35140242]; HNRNPH1 (BioGRID) [PMID 26760575]; HRNR (IntAct/BioGRID) [PMID 35140242]; ICAM5 (IntAct) [PMID 32814053]; ILF2 (IntAct/BioGRID) [PMID 35140242]; JUN (BIND/BioGRID) [PMID 15546613, 19628677]; JUP (IntAct/BioGRID) [PMID 35140242]; KDM2B (IntAct/BioGRID) [PMID 35140242]; KDM6A (IntAct/BioGRID) [PMID 35140242]; KLF11 (IntAct) [PMID 32814053]; KMT2C (IntAct/BioGRID) [PMID 35140242]; KMT2D (IntAct/BioGRID) [PMID 35140242]; KRT74 (IntAct/BioGRID) [PMID 35140242]; LARP1 (IntAct/BioGRID) [PMID 35140242].
KLF5 interacts with LDB1 (IntAct/BioGRID) [PMID 35140242]; LENG8 (IntAct/BioGRID) [PMID 35140242]; LSM14A (IntAct/BioGRID) [PMID 35140242]; MAGI1 (IntAct) [PMID 28514442]; MAML1 (IntAct/BioGRID) [PMID 35140242]; MAZ (IntAct/BioGRID) [PMID 35140242]; MED20 (BioGRID) [PMID 34233190]; MEF2D (IntAct/BioGRID) [PMID 35140242]; MGA (IntAct/BioGRID) [PMID 35140242]; MID1IP1 (IntAct/BioGRID) [PMID 35140242]; MLLT10 (IntAct/BioGRID) [PMID 35140242]; MORC4 (IntAct/BioGRID) [PMID 35140242]; MRPS12 (IntAct/BioGRID) [PMID 35140242]; MRPS18B (IntAct/BioGRID) [PMID 35140242]; MYC (BIND) [PMID 15944709]; NCOA2 (IntAct/BioGRID) [PMID 35140242]; NCOA3 (IntAct/BioGRID) [PMID 35140242]; NCOA6 (IntAct/BioGRID) [PMID 35140242]; NCOR1 (IntAct/BioGRID) [PMID 18500350, 35140242]; NCOR2 (IntAct/BioGRID) [PMID 18500350, 35140242]; NDUFS1 (IntAct) [PMID 32814053]; NEDD4 (IntAct/BioGRID) [PMID 35044719]; NEDD4L (BioGRID) [PMID 33961781]; NFIA (IntAct/BioGRID) [PMID 35140242]; NFKB1 (BioGRID/HPRD) [PMID 14573617, 16102021].
KLF5 interacts with NIPBL (IntAct/BioGRID) [PMID 35140242]; NKRF (IntAct/BioGRID) [PMID 35140242]; NOP16 (IntAct/BioGRID) [PMID 35140242]; NOP53 (IntAct/BioGRID) [PMID 35140242]; NPM1 (BioGRID) [PMID 16102021, 16224062, 18466769, 21383775]; NR2C1 (IntAct/BioGRID) [PMID 35140242]; NRF1 (BIND) [PMID 15525513]; NUP58 (IntAct) [PMID 32814053]; OGT (BioGRID) [PMID 26419610]; PARP1 (BioGRID) [PMID 17283079]; PAX5 (BioGRID) [PMID 35140242]; PAXIP1 (IntAct/BioGRID) [PMID 35140242]; PBRM1 (IntAct/BioGRID) [PMID 35140242]; PCGF1 (IntAct/BioGRID) [PMID 35140242]; PHB1 (IntAct/BioGRID) [PMID 35140242]; PHF10 (IntAct/BioGRID) [PMID 35140242]; PHF12 (IntAct/BioGRID) [PMID 35140242]; PML (BioGRID) [PMID 16102021, 16224062, 18466769, 21383775]; POLDIP3 (IntAct/BioGRID) [PMID 35140242]; POLR2A (BIND) [PMID 15899964]; PPARG (BioGRID) [PMID 18500350]; PRKCA (BioGRID) [PMID 12682370]; PRKCD (HPRD) [PMID 12682370]; PRMT5 (BioGRID) [PMID 33972717]; PRR12 (IntAct/BioGRID) [PMID 35140242].
KLF5 interacts with PRRC2A (IntAct/BioGRID) [PMID 35140242]; PRRC2B (IntAct/BioGRID) [PMID 35140242]; PSMA2 (IntAct/BioGRID) [PMID 35140242]; PSMA7 (IntAct/BioGRID) [PMID 35140242]; PSMB2 (IntAct/BioGRID) [PMID 35140242]; PTEN (BioGRID) [PMID 35780838]; PUS1 (BioGRID) [PMID 33961781]; PWP1 (IntAct/BioGRID) [PMID 35140242]; QSER1 (IntAct/BioGRID) [PMID 35140242]; RARA (BioGRID/HPRD) [PMID 12101409, 16102021, 16224062, 18466769, 21383775]; RBBP5 (IntAct/BioGRID) [PMID 35140242]; RBL2 (BIND) [PMID 15525513]; RBM11 (IntAct/BioGRID) [PMID 35140242]; RBM20 (IntAct/BioGRID) [PMID 35140242]; RBM34 (IntAct/BioGRID) [PMID 35140242]; RBM6 (IntAct/BioGRID) [PMID 35140242]; RPL26L1 (BioGRID) [PMID 35140242]; RPL36A (BioGRID) [PMID 35140242]; RPL37A (IntAct/BioGRID) [PMID 35140242]; RPL39 (BioGRID) [PMID 35140242]; RPS11 (IntAct/BioGRID) [PMID 35140242]; RPS15 (IntAct/BioGRID) [PMID 35140242]; RPS17 (IntAct/BioGRID) [PMID 35140242]; RPS5 (IntAct/BioGRID) [PMID 35140242]; RRBP1 (BioGRID) [PMID 22939629].
KLF5 interacts with RXRA (BioGRID) [PMID 16224062]; RYBP (IntAct/BioGRID) [PMID 35140242]; SEC16A (IntAct/BioGRID) [PMID 35140242]; SET (BioGRID/HPRD) [PMID 14612398]; SMAD2 (IntAct/BioGRID) [PMID 18729074, 19419955]; SMAD3 (BioGRID) [PMID 19419955]; SMAD4 (BioGRID) [PMID 19419955]; SMARCA2 (IntAct/BioGRID) [PMID 35140242]; SMARCD1 (IntAct/BioGRID) [PMID 35140242]; SMARCD2 (IntAct/BioGRID) [PMID 35140242]; SMARCE1 (IntAct/BioGRID) [PMID 35140242]; SMURF2 (BioGRID) [PMID 21953463, 34035464]; SREBF1 (BioGRID) [PMID 18774944]; SS18 (IntAct/BioGRID) [PMID 35140242]; SSX2 (BioGRID) [PMID 35140242]; SSX2B (BioGRID) [PMID 35140242]; SUMO1 (BioGRID) [PMID 18500350]; TAF1 (BIND) [PMID 15899964]; TBP (BioGRID) [PMID 9089417]; TCF7L2 (IntAct/BioGRID) [PMID 35140242]; TET2 (IntAct/BioGRID) [PMID 35140242]; TFE3 (IntAct/BioGRID) [PMID 35140242]; TLE1 (IntAct/BioGRID) [PMID 35140242]; TLE3 (IntAct/BioGRID) [PMID 35140242, 37689310]; TLE5 (IntAct/BioGRID) [PMID 35140242].
KLF5 interacts with TP53 (BioGRID) [PMID 16595680]; TRIM24 (IntAct/BioGRID) [PMID 35140242]; TRIM25 (BioGRID) [PMID 21542805, 22452784, 29117863]; TRPS1 (IntAct/BioGRID) [PMID 35140242]; UBC (IntAct) [PMID 17320083]; UBE2I (BioGRID) [PMID 18500350]; USP3 (BioGRID) [PMID 31624151]; WDR77 (BioGRID) [PMID 33972717]; WWP1 (BioGRID) [PMID 16223724, 20694673, 21487105, 22045023, 28461335, 33516665 and 2 more]; WWTR1 (BioGRID) [PMID 22045023]; XPO1 (BioGRID) [PMID 26673895]; XRN2 (IntAct/BioGRID) [PMID 35140242]; YAP1 (IntAct/BioGRID) [PMID 22632819, 35140242]; YTHDF3 (IntAct/BioGRID) [PMID 35140242]; ZBTB10 (IntAct/BioGRID) [PMID 35140242]; ZBTB17 (BioGRID) [PMID 19419955]; ZHX2 (IntAct/BioGRID) [PMID 35140242]; ZMYM4 (IntAct/BioGRID) [PMID 35140242]; ZNF148 (IntAct/BioGRID) [PMID 35140242]; ZNF281 (IntAct/BioGRID) [PMID 35140242]; ZNF608 (IntAct/BioGRID) [PMID 35140242]; ZNF609 (IntAct/BioGRID) [PMID 35140242].